Disease: complement factor I deficiency
Species: Xenopus tropicalis
Database: Alliance of Genome Resources disease annotations
Description: A complement deficiency that is characterized by recurrent pyogenic bacterial infections that is the result of complement component 3 deficiency.
Identifier: DOID:0050419
Synonyms: C3G2; C3 glomerulopathy 2; C3 inactivator deficiency; CFID; complement component 3 inactivator deficiency
Parent terms: is a complement deficiency
Evidence codes: IEA electronic annotation

Associated genes (1):
- cfi (complement factor I): implicated via orthology, IEA based on CFI (Hsa)
